# regulation of intracellular lipid transport

Organism: Arabidopsis thaliana
Source: Gene Ontology annotations
Aspect: biological process
Evidence codes: IBA biological aspect of ancestor

Any process that modulates the frequency, rate or extent of the directed movement of lipids within cells.

Genes annotated directly (3):
- AT2G32380 (Transmembrane protein 97, Putative): involved in, IBA
- AT1G05210 (Transmembrane protein 97, Putative): involved in, IBA
- AT1G05220 (Transmembrane protein 97, Putative): involved in, IBA

Identifier: GO:0032377
Parent terms: is a regulation of lipid transport; is a regulation of intracellular transport
Regulates: regulates intracellular lipid transport
